# Elevated expression in Neutrophils (cell type) (part 1 of 3)

Organism: Homo sapiens
Source: Human Protein Atlas

Genes (1828):
- A3GALT2: (cell type enhanced, 48.7 nCPM)
- ABCA1: (cell type enhanced, 1571.1 nCPM)
- ABCG1: (cell type enhanced, 269.4 nCPM)
- ABHD13: (cell type enhanced, 79.5 nCPM)
- ABHD2: (cell type enhanced, 907.5 nCPM)
- ABHD3: (cell type enhanced, 487.7 nCPM)
- ABHD5: (cell type enhanced, 2098.3 nCPM)
- ABI1: (cell type enhanced, 770.9 nCPM)
- ABTB1: (cell type enhanced, 610.9 nCPM)
- AC009403.2: (cell type enhanced, 4.4 nCPM)
- ACAP2: (cell type enhanced, 2226.0 nCPM)
- ACER3: (cell type enhanced, 360.5 nCPM)
- ACOT9: (cell type enhanced, 212.6 nCPM)
- ACOX1: (cell type enhanced, 385.3 nCPM)
- ACSL1: (cell type enriched, 13298.7 nCPM)
- ACSL3: (cell type enhanced, 778.1 nCPM)
- ACSL4 (acyl-CoA synthetase long chain family member 4): (cell type enhanced, 1707.8 nCPM)
- ACSM4 (acyl-CoA synthetase medium chain family member 4): (cell type enhanced, 2.4 nCPM)
- ACTB: (cell type enhanced, 11008.5 nCPM)
- ACTN1: (cell type enhanced, 1047.8 nCPM)
- ACTR2: (cell type enhanced, 2012.3 nCPM)
- ACTR3: (cell type enhanced, 2891.1 nCPM)
- ACVR1B: (cell type enhanced, 160.8 nCPM)
- ADAM10 (ADAM metallopeptidase domain 10): (cell type enhanced, 589.0 nCPM)
- ADAM17: (cell type enhanced, 898.2 nCPM)
- ADAM19: (cell type enhanced, 369.6 nCPM)
- ADAM8: (cell type enhanced, 325.5 nCPM)
- ADAMTSL4: (cell type enhanced, 63.3 nCPM)
- ADAR: (cell type enhanced, 335.3 nCPM)
- ADCY7: (cell type enhanced, 64.6 nCPM)
- ADD3: (cell type enhanced, 898.0 nCPM)
- ADGRE1: (cell type enhanced, 74.2 nCPM)
- ADGRE2 (adhesion G protein-coupled receptor E2): (cell type enriched, 1736.7 nCPM)
- ADGRE3: (cell type enriched, 369.9 nCPM)
- ADGRE5: (cell type enhanced, 1296.2 nCPM)
- ADGRG3: (group enriched, 1721.8 nCPM)
- ADIPOR1: (cell type enhanced, 304.8 nCPM)
- ADM: (cell type enhanced, 524.3 nCPM)
- ADPGK: (cell type enhanced, 172.2 nCPM)
- AFG2B: (cell type enhanced, 64.6 nCPM)
- AFTPH: (cell type enhanced, 596.9 nCPM)
- AGAP2: (cell type enhanced, 56.5 nCPM)
- AGFG1: (cell type enhanced, 1538.4 nCPM)
- AGO1: (cell type enhanced, 146.3 nCPM)
- AGO2: (cell type enhanced, 546.8 nCPM)
- AGO4: (cell type enhanced, 795.0 nCPM)
- AGTPBP1: (cell type enhanced, 3053.4 nCPM)
- AGTRAP: (cell type enhanced, 320.4 nCPM)
- AHCTF1: (cell type enhanced, 616.1 nCPM)
- AIF1 (allograft inflammatory factor 1): (group enriched, 700.6 nCPM)
- AIM2: (cell type enhanced, 104.0 nCPM)
- AKAP10: (cell type enhanced, 252.7 nCPM)
- AKAP13: (cell type enhanced, 2177.6 nCPM)
- AKIRIN2 (akirin 2): (cell type enhanced, 509.5 nCPM)
- AKNA: (cell type enhanced, 379.4 nCPM)
- ALDH1A2: (cell type enhanced, 1959.1 nCPM)
- ALOX5AP: (cell type enhanced, 3928.7 nCPM)
- ALPK1: (group enriched, 1465.8 nCPM)
- ALPL: (group enriched, 1574.3 nCPM)
- AMN1: (cell type enhanced, 361.7 nCPM)
- AMPD2: (cell type enhanced, 79.6 nCPM)
- AMPD3: (cell type enhanced, 186.9 nCPM)
- AMPH: (cell type enhanced, 134.9 nCPM)
- ANKHD1-EIF4EBP3: (cell type enhanced, 39.4 nCPM)
- ANKRD11: (cell type enhanced, 1162.3 nCPM)
- ANKRD13A: (cell type enhanced, 571.7 nCPM)
- ANKRD13D: (cell type enhanced, 291.3 nCPM)
- ANKRD22: (cell type enhanced, 155.1 nCPM)
- ANKRD34B: (group enriched, 80.7 nCPM)
- ANKRD44: (cell type enhanced, 1924.8 nCPM)
- ANKRD55 (ankyrin repeat domain 55): (cell type enhanced, 50.6 nCPM)
- ANKS1A: (cell type enhanced, 666.8 nCPM)
- ANO10: (cell type enhanced, 371.8 nCPM)
- ANP32A: (cell type enhanced, 1468.4 nCPM)
- ANTXR2: (cell type enhanced, 1150.9 nCPM)
- ANXA3: (cell type enhanced, 784.3 nCPM)
- AOAH: (cell type enhanced, 1296.5 nCPM)
- AP1G1: (cell type enhanced, 726.5 nCPM)
- AP5B1: (cell type enhanced, 188.6 nCPM)
- AP5Z1: (cell type enhanced, 124.9 nCPM)
- APAF1 (apoptotic peptidase activating factor 1): (cell type enhanced, 353.5 nCPM)
- APBB1IP: (cell type enhanced, 2909.8 nCPM)
- APC: (cell type enhanced, 301.6 nCPM)
- APLP2 (amyloid beta precursor like protein 2): (cell type enhanced, 1391.0 nCPM)
- APMAP: (cell type enhanced, 404.5 nCPM)
- APOBR: (cell type enhanced, 261.5 nCPM)
- APOLTP: (cell type enriched, 1842.5 nCPM)
- AQP9: (cell type enriched, 8994.7 nCPM)
- ARAP1: (cell type enhanced, 515.8 nCPM)
- ARAP3: (cell type enhanced, 133.0 nCPM)
- ARB2A: (cell type enhanced, 1725.7 nCPM)
- AREL1: (cell type enhanced, 438.8 nCPM)
- ARG1: (group enriched, 943.6 nCPM)
- ARHGAP15: (group enriched, 10528.3 nCPM)
- ARHGAP24: (cell type enhanced, 1639.8 nCPM)
- ARHGAP25 (Rho GTPase activating protein 25): (cell type enhanced, 508.4 nCPM)
- ARHGAP26: (cell type enriched, 7865.7 nCPM)
- ARHGAP30: (cell type enhanced, 462.0 nCPM)
- ARHGAP4: (cell type enhanced, 60.7 nCPM)
- ARHGAP45: (cell type enhanced, 194.5 nCPM)
- ARHGAP9: (cell type enhanced, 429.3 nCPM)
- ARHGDIB: (cell type enhanced, 1322.1 nCPM)
- ARHGEF1: (cell type enhanced, 145.1 nCPM)
- ARHGEF18: (cell type enhanced, 336.1 nCPM)
- ARHGEF2 (Rho/Rac guanine nucleotide exchange factor 2): (cell type enhanced, 246.3 nCPM)
- ARHGEF40: (cell type enhanced, 404.7 nCPM)
- ARID3A: (cell type enhanced, 326.1 nCPM)
- ARID3B: (cell type enhanced, 168.3 nCPM)
- ARID4A: (cell type enhanced, 421.1 nCPM)
- ARID4B: (cell type enhanced, 2078.0 nCPM)
- ARID5A: (cell type enhanced, 220.3 nCPM)
- ARIH1: (cell type enhanced, 2015.8 nCPM)
- ARK2N: (cell type enhanced, 234.8 nCPM)
- ARL11: (cell type enhanced, 123.6 nCPM)
- ARL5B: (cell type enhanced, 389.5 nCPM)
- ARL8A: (cell type enhanced, 202.2 nCPM)
- ARPC1B: (cell type enhanced, 501.0 nCPM)
- ARPC2: (cell type enhanced, 1912.1 nCPM)
- ARPC3: (cell type enhanced, 514.1 nCPM)
- ARPC4-TTLL3: (cell type enhanced, 11.2 nCPM)
- ARPC5: (cell type enhanced, 1600.0 nCPM)
- ARRB2: (cell type enhanced, 933.6 nCPM)
- ARSG (arylsulfatase G): (cell type enhanced, 286.9 nCPM)
- ASAH1: (cell type enhanced, 1696.5 nCPM)
- ASAP1: (cell type enhanced, 2937.3 nCPM)
- ASMT: (cell type enhanced, 2.0 nCPM)
- ASPH: (cell type enhanced, 2305.7 nCPM)
- ATF6: (cell type enhanced, 903.8 nCPM)
- ATG16L2: (cell type enriched, 604.0 nCPM)
- ATG2A: (cell type enhanced, 362.1 nCPM)
- ATG3: (cell type enhanced, 385.0 nCPM)
- ATG7: (cell type enhanced, 1938.6 nCPM)
- ATOSB: (cell type enhanced, 97.3 nCPM)
- ATP11A: (cell type enhanced, 682.4 nCPM)
- ATP11B: (group enriched, 2238.9 nCPM)
- ATP13A3: (cell type enhanced, 2082.6 nCPM)
- ATP2A3: (cell type enhanced, 225.5 nCPM)
- ATP2B1: (cell type enhanced, 2144.2 nCPM)
- ATP6V0B: (cell type enhanced, 768.3 nCPM)
- ATP6V0D1 (ATPase H+ transporting V0 subunit d1): (cell type enhanced, 666.7 nCPM)
- ATP6V0E1: (cell type enhanced, 1158.7 nCPM)
- ATP6V1A: (cell type enhanced, 680.2 nCPM)
- ATP6V1B2: (cell type enhanced, 523.5 nCPM)
- ATP6V1C1: (cell type enhanced, 539.1 nCPM)
- ATP8B4: (cell type enhanced, 370.4 nCPM)
- ATXN1: (cell type enhanced, 2569.1 nCPM)
- ATXN7: (cell type enhanced, 426.9 nCPM)
- ATXN7L3: (cell type enhanced, 59.3 nCPM)
- AVL9: (cell type enhanced, 383.7 nCPM)
- AZI2: (cell type enhanced, 235.2 nCPM)
- AZIN1 (antizyme inhibitor 1): (cell type enhanced, 990.2 nCPM)
- B3GNT5: (cell type enhanced, 584.1 nCPM)
- B4GALT1: (cell type enhanced, 1062.1 nCPM)
- B4GALT5: (cell type enhanced, 1511.7 nCPM)
- BACH1: (cell type enhanced, 948.0 nCPM)
- BASP1: (cell type enriched, 6905.2 nCPM)
- BATF: (cell type enhanced, 111.2 nCPM)
- BAZ1A: (cell type enhanced, 2072.2 nCPM)
- BAZ2B (bromodomain adjacent to zinc finger domain 2B): (cell type enhanced, 1302.6 nCPM)
- BCL2A1: (cell type enriched, 4588.1 nCPM)
- BCL3: (cell type enhanced, 368.1 nCPM)
- BCL6: (cell type enriched, 2731.6 nCPM)
- BCL6-AS1 (BCL6 antisense RNA 1): (group enriched, 94.8 nCPM)
- BCLAF3: (cell type enhanced, 141.7 nCPM)
- BCORL1: (cell type enhanced, 64.5 nCPM)
- BICD2: (cell type enhanced, 167.5 nCPM)
- BID: (cell type enhanced, 1074.0 nCPM)
- BIN2: (cell type enhanced, 547.9 nCPM)
- BIN3: (cell type enhanced, 362.0 nCPM)
- BIRC2: (cell type enhanced, 242.4 nCPM)
- BLTP3B: (cell type enhanced, 481.9 nCPM)
- BMAL1: (cell type enhanced, 174.0 nCPM)
- BMP6: (cell type enhanced, 156.4 nCPM)
- BNIP2: (cell type enhanced, 264.2 nCPM)
- BOD1L1: (cell type enhanced, 912.9 nCPM)
- BRAF: (cell type enhanced, 2034.3 nCPM)
- BRD4: (cell type enhanced, 663.6 nCPM)
- BRI3: (cell type enhanced, 1041.9 nCPM)
- BRWD3: (cell type enhanced, 372.7 nCPM)
- BST1: (cell type enhanced, 223.6 nCPM)
- BTBD19 (BTB domain containing 19): (cell type enriched, 200.4 nCPM)
- BTG1: (cell type enhanced, 2082.1 nCPM)
- BTG2: (cell type enhanced, 1236.6 nCPM)
- BTK: (cell type enhanced, 77.9 nCPM)
- BTN2A1: (cell type enhanced, 86.4 nCPM)
- BTNL8: (group enriched, 345.0 nCPM)
- C10orf105: (cell type enhanced, 22.9 nCPM)
- C11orf21: (cell type enhanced, 21.7 nCPM)
- C16orf54: (cell type enhanced, 137.7 nCPM)
- C19orf38: (cell type enhanced, 122.3 nCPM)
- C1orf162: (cell type enhanced, 472.2 nCPM)
- C3AR1: (cell type enhanced, 371.4 nCPM)
- C3orf62: (cell type enhanced, 141.5 nCPM)
- C5AR1: (group enriched, 2460.4 nCPM)
- C5AR2: (cell type enhanced, 240.8 nCPM)
- C6orf62: (cell type enhanced, 391.3 nCPM)
- C9orf72: (cell type enhanced, 1758.9 nCPM)
- CA6: (cell type enhanced, 210.2 nCPM)
- CAB39: (cell type enhanced, 1324.0 nCPM)
- CACNA1E: (cell type enhanced, 122.9 nCPM)
- CACUL1: (cell type enhanced, 525.2 nCPM)
- CAMK1D (calcium/calmodulin dependent protein kinase ID): (group enriched, 6615.0 nCPM)
- CAMK2G: (cell type enhanced, 292.0 nCPM)
- CAMKK1: (cell type enhanced, 56.5 nCPM)
- CAMKK2: (cell type enhanced, 716.0 nCPM)
- CANT1: (cell type enhanced, 102.7 nCPM)
- CAP1: (cell type enhanced, 1953.7 nCPM)
- CAPZA1: (cell type enhanced, 1339.1 nCPM)
- CAPZA2: (cell type enhanced, 960.4 nCPM)
- CARD16: (cell type enhanced, 322.9 nCPM)
- CARD6: (cell type enhanced, 89.2 nCPM)
- CARD8: (cell type enhanced, 385.4 nCPM)
- CASC3 (CASC3 exon junction complex subunit): (cell type enhanced, 229.7 nCPM)
- CASP1: (cell type enhanced, 134.4 nCPM)
- CASP10: (cell type enhanced, 65.4 nCPM)
- CASP4: (cell type enhanced, 661.7 nCPM)
- CASP5: (cell type enhanced, 80.5 nCPM)
- CASP8: (cell type enhanced, 238.4 nCPM)
- CASP9: (cell type enhanced, 88.1 nCPM)
- CASS4: (cell type enriched, 390.3 nCPM)
- CBL: (cell type enhanced, 711.6 nCPM)
- CBX4: (cell type enhanced, 181.8 nCPM)
- CC2D2B: (cell type enhanced, 92.7 nCPM)
- CCDC69: (cell type enhanced, 348.3 nCPM)
- CCDC88B: (cell type enhanced, 177.0 nCPM)
- CCDC93: (cell type enhanced, 258.0 nCPM)
- CCL20: (cell type enhanced, 593.0 nCPM)
- CCL3L3 (C-C motif chemokine ligand 3 like 3): (group enriched, 5.3 nCPM)
- CCL4: (cell type enhanced, 62.0 nCPM)
- CCL4L2: (cell type enhanced, 23.0 nCPM)
- CCM2: (cell type enhanced, 277.7 nCPM)
- CCND3 (cyclin D3): (cell type enhanced, 1913.2 nCPM)
- CCNDBP1: (cell type enhanced, 269.8 nCPM)
- CCNH: (cell type enhanced, 1358.8 nCPM)
- CCNJL: (cell type enhanced, 374.8 nCPM)
- CCNL1: (cell type enhanced, 1427.1 nCPM)
- CCPG1: (cell type enhanced, 125.7 nCPM)
- CCR1: (cell type enhanced, 62.8 nCPM)
- CCR3: (group enriched, 178.3 nCPM)
- CCRL2: (cell type enhanced, 65.8 nCPM)
- CD163: (cell type enhanced, 539.2 nCPM)
- CD163L1: (cell type enhanced, 163.8 nCPM)
- CD177: (group enriched, 751.5 nCPM)
- CD1D: (cell type enhanced, 11.6 nCPM)
- CD274: (cell type enhanced, 34.0 nCPM)
- CD300A: (cell type enhanced, 125.4 nCPM)
- CD300H (CD300H molecule (gene/pseudogene)): (group enriched, 2.3 nCPM)
- CD300LB: (group enriched, 14.6 nCPM)
- CD300LD: (cell type enhanced, 2.1 nCPM)
- CD300LF: (cell type enhanced, 94.6 nCPM)
- CD302: (cell type enhanced, 150.7 nCPM)
- CD37: (cell type enhanced, 356.7 nCPM)
- CD44: (cell type enhanced, 1651.0 nCPM)
- CD48: (cell type enhanced, 294.5 nCPM)
- CD53: (cell type enhanced, 2135.3 nCPM)
- CD55: (cell type enhanced, 7705.1 nCPM)
- CD58: (cell type enhanced, 768.2 nCPM)
- CD82: (cell type enhanced, 552.1 nCPM)
- CD83: (cell type enhanced, 633.3 nCPM)
- CD93: (cell type enhanced, 207.5 nCPM)
- CDA: (cell type enhanced, 882.5 nCPM)
- CDADC1: (group enriched, 450.8 nCPM)
- CDC123: (cell type enhanced, 605.5 nCPM)
- CDC26: (cell type enhanced, 30.9 nCPM)
- CDC42EP3: (cell type enhanced, 1010.4 nCPM)
- CDC42SE1: (cell type enhanced, 679.9 nCPM)
- CDC42SE2: (cell type enhanced, 955.4 nCPM)
- CDH23 (cadherin related 23): (cell type enhanced, 107.8 nCPM)
- CDK11B: (cell type enhanced, 170.7 nCPM)
- CDK14: (cell type enhanced, 1014.8 nCPM)
- CDK17: (cell type enhanced, 393.8 nCPM)
- CDK19: (cell type enhanced, 820.7 nCPM)
- CDK5RAP2: (cell type enhanced, 345.1 nCPM)
- CDKL5: (cell type enhanced, 228.0 nCPM)
- CDKN1B: (cell type enhanced, 254.4 nCPM)
- CDKN2D: (cell type enhanced, 560.8 nCPM)
- CDS2: (cell type enhanced, 209.3 nCPM)
- CEACAM21: (cell type enhanced, 3.8 nCPM)
- CEACAM3 (CEA cell adhesion molecule 3): (group enriched, 225.8 nCPM)
- CEACAM4: (cell type enhanced, 17.7 nCPM)
- CEBPB: (cell type enhanced, 2591.5 nCPM)
- CEBPD: (cell type enhanced, 1639.8 nCPM)
- CELA1: (cell type enhanced, 1.6 nCPM)
- CELF1: (cell type enhanced, 636.4 nCPM)
- CELF2: (cell type enhanced, 3802.4 nCPM)
- CENPU: (cell type enhanced, 188.5 nCPM)
- CEP19 (centrosomal protein 19): (cell type enhanced, 86.5 nCPM)
- CERK: (cell type enhanced, 122.0 nCPM)
- CERT1: (cell type enhanced, 715.8 nCPM)
- CFAP58: (cell type enhanced, 50.5 nCPM)
- CFLAR: (cell type enhanced, 2588.8 nCPM)
- CFP: (cell type enhanced, 1.9 nCPM)
- CGAS: (cell type enhanced, 109.3 nCPM)
- CHD1: (cell type enhanced, 1764.4 nCPM)
- CHD2: (cell type enhanced, 1760.5 nCPM)
- CHD7 (chromodomain helicase DNA binding protein 7): (cell type enhanced, 491.3 nCPM)
- CHIC2: (cell type enhanced, 630.9 nCPM)
- CHIT1 (chitinase 1): (group enriched, 65.7 nCPM)
- CHRNA10: (cell type enhanced, 9.5 nCPM)
- CHRNE: (cell type enhanced, 59.0 nCPM)
- CHST11: (cell type enhanced, 1587.5 nCPM)
- CHST15: (cell type enhanced, 1082.6 nCPM)
- CHSY1: (cell type enhanced, 633.7 nCPM)
- CHUK: (cell type enhanced, 140.6 nCPM)
- CIRSR: (cell type enhanced, 583.9 nCPM)
- CKAP4: (cell type enhanced, 656.3 nCPM)
- CKLF: (cell type enhanced, 399.4 nCPM)
- CLASP1: (cell type enhanced, 834.9 nCPM)
- CLEC12A: (cell type enhanced, 461.4 nCPM)
- CLEC17A: (group enriched, 19.9 nCPM)
- CLEC18A: (cell type enhanced, 7.5 nCPM)
- CLEC1A: (cell type enhanced, 24.5 nCPM)
- CLEC2B: (cell type enhanced, 449.3 nCPM)
- CLEC4A: (cell type enhanced, 4.3 nCPM)
- CLEC4D: (group enriched, 200.7 nCPM)
- CLEC4E: (cell type enriched, 1574.6 nCPM)
- CLEC5A: (cell type enhanced, 23.4 nCPM)
- CLEC6A: (cell type enhanced, 3.5 nCPM)
- CLEC7A: (cell type enhanced, 663.7 nCPM)
- CLN3: (cell type enhanced, 16.6 nCPM)
- CLTC: (cell type enhanced, 602.4 nCPM)
- CMIP: (cell type enhanced, 902.4 nCPM)
- CMTM2: (cell type enhanced, 1005.5 nCPM)
- CMTM6: (cell type enhanced, 1208.1 nCPM)
- CNEP1R1: (cell type enhanced, 87.8 nCPM)
- CNN2: (cell type enhanced, 590.0 nCPM)
- CNPY3: (cell type enhanced, 215.2 nCPM)
- CNTNAP3: (cell type enriched, 816.1 nCPM)
- CNTNAP3C: (cell type enhanced, 143.2 nCPM)
- COP1: (group enriched, 2757.8 nCPM)
- COPA: (cell type enhanced, 516.0 nCPM)
- COQ10B: (cell type enhanced, 257.3 nCPM)
- COQ7: (cell type enhanced, 167.8 nCPM)
- CORO1A: (cell type enhanced, 377.8 nCPM)
- COTL1: (cell type enhanced, 1408.0 nCPM)
- CPD (carboxypeptidase D): (cell type enriched, 3285.9 nCPM)
- CPEB2: (cell type enhanced, 369.3 nCPM)
- CPEB4: (cell type enhanced, 1243.0 nCPM)
- CPPED1: (cell type enriched, 1636.4 nCPM)
- CPQ: (cell type enriched, 2620.3 nCPM)
- CPSF7: (cell type enhanced, 182.5 nCPM)
- CR1: (cell type enhanced, 1929.7 nCPM)
- CREB1 (cAMP responsive element binding protein 1): (cell type enhanced, 618.2 nCPM)
- CREB5: (cell type enhanced, 2648.5 nCPM)
- CREBBP: (cell type enhanced, 1399.6 nCPM)
- CREBRF: (cell type enriched, 1311.7 nCPM)
- CREM: (cell type enhanced, 739.9 nCPM)
- CRISPLD2: (cell type enhanced, 546.0 nCPM)
- CRLF3: (cell type enhanced, 349.5 nCPM)
- CRYBA4: (cell type enhanced, 5.3 nCPM)
- CRYBB2: (cell type enhanced, 6.3 nCPM)
- CSF2RA: (cell type enhanced, 750.1 nCPM)
- CSF2RB: (cell type enriched, 511.0 nCPM)
- CSF3R: (group enriched, 6775.9 nCPM)
- CSGALNACT1: (cell type enhanced, 2657.9 nCPM)
- CSGALNACT2: (cell type enhanced, 2076.3 nCPM)
- CSK: (cell type enhanced, 178.1 nCPM)
- CSNK1D: (cell type enhanced, 605.0 nCPM)
- CSRNP1: (cell type enhanced, 382.3 nCPM)
- CST7: (cell type enhanced, 1190.7 nCPM)
- CTBS: (cell type enhanced, 200.5 nCPM)
- CTDP1: (cell type enhanced, 147.6 nCPM)
- CTSS: (cell type enhanced, 1729.7 nCPM)
- CUL3: (cell type enhanced, 728.5 nCPM)
- CUX1: (cell type enhanced, 2269.5 nCPM)
- CXCL8: (cell type enhanced, 6690.9 nCPM)
- CXCR1: (cell type enriched, 413.1 nCPM)
- CXCR2: (cell type enriched, 1412.1 nCPM)
- CXCR4: (cell type enhanced, 1114.9 nCPM)
- CYB5R4: (cell type enhanced, 1022.4 nCPM)
- CYBA: (cell type enhanced, 1831.7 nCPM)
- CYBB: (cell type enhanced, 352.3 nCPM)
- CYBC1: (cell type enhanced, 125.0 nCPM)
- CYFIP2: (cell type enhanced, 606.9 nCPM)
- CYLD: (cell type enhanced, 361.8 nCPM)
- CYP1B1: (cell type enhanced, 373.6 nCPM)
- CYP4F3: (group enriched, 443.3 nCPM)
- CYRIA: (cell type enhanced, 940.2 nCPM)
- CYRIB: (cell type enhanced, 6072.3 nCPM)
- CYSTM1: (cell type enhanced, 2229.8 nCPM)
- CYTH1: (cell type enhanced, 872.4 nCPM)
- CYTH4: (cell type enhanced, 336.9 nCPM)
- CYTIP: (cell type enhanced, 1793.3 nCPM)
- DAAM2: (cell type enhanced, 600.2 nCPM)
- DACH1: (cell type enhanced, 955.5 nCPM)
- DAPK2: (cell type enhanced, 415.8 nCPM)
- DAPP1: (cell type enhanced, 169.4 nCPM)
- DAZAP2 (DAZ associated protein 2): (cell type enhanced, 767.7 nCPM)
- DCP2: (cell type enhanced, 484.5 nCPM)
- DCTN4: (cell type enhanced, 314.5 nCPM)
- DCUN1D3: (cell type enhanced, 1.1 nCPM)
- DDIAS: (cell type enhanced, 19.8 nCPM)
- DDX3X: (cell type enhanced, 1079.1 nCPM)
- DDX3Y: (cell type enhanced, 257.9 nCPM)
- DDX60L: (group enriched, 1326.0 nCPM)
- DEDD2: (cell type enhanced, 173.9 nCPM)
- DEF6: (cell type enhanced, 114.5 nCPM)
- DENND10 (DENN domain containing 10): (cell type enhanced, 148.1 nCPM)
- DENND1A: (cell type enhanced, 675.7 nCPM)
- DENND1C: (cell type enhanced, 51.8 nCPM)
- DENND3: (cell type enhanced, 805.4 nCPM)
- DENND4B: (cell type enhanced, 61.7 nCPM)
- DENND5A: (cell type enriched, 4577.8 nCPM)
- DGAT2: (cell type enhanced, 399.2 nCPM)
- DGCR2: (cell type enhanced, 231.2 nCPM)
- DGKD: (cell type enhanced, 228.2 nCPM)
- DHRS13: (cell type enhanced, 82.3 nCPM)
- DHRS7: (cell type enhanced, 407.9 nCPM)
- DHRS9: (cell type enhanced, 155.1 nCPM)
- DHRSX: (cell type enhanced, 983.7 nCPM)
- DHX34: (cell type enhanced, 423.2 nCPM)
- DIAPH1: (cell type enhanced, 743.9 nCPM)
- DICER1: (cell type enhanced, 455.8 nCPM)
- DIP2B: (cell type enhanced, 1190.2 nCPM)
- DISC1: (cell type enhanced, 600.1 nCPM)
- DMXL2: (cell type enhanced, 691.6 nCPM)
- DNAH17: (cell type enhanced, 94.8 nCPM)
- DNAJC25-GNG10: (cell type enhanced, 15.8 nCPM)
- DNAJC3: (cell type enhanced, 694.8 nCPM)
- DNM2: (cell type enhanced, 569.3 nCPM)
- DNMBP: (cell type enhanced, 278.4 nCPM)
- DNTTIP1: (cell type enhanced, 160.5 nCPM)
- DOCK11: (cell type enhanced, 927.2 nCPM)
- DOCK2: (cell type enhanced, 1627.5 nCPM)
- DOCK4: (cell type enhanced, 3894.0 nCPM)
- DOCK5: (cell type enhanced, 3294.7 nCPM)
- DOCK8: (cell type enhanced, 2638.1 nCPM)
- DOK3 (docking protein 3): (group enriched, 585.6 nCPM)
- DOT1L: (cell type enhanced, 140.2 nCPM)
- DPEP2: (cell type enhanced, 235.8 nCPM)
- DPYD: (cell type enhanced, 6341.9 nCPM)
- DRAM1 (DNA damage regulated autophagy modulator 1): (cell type enhanced, 424.2 nCPM)
- DSC2 (desmocollin 2): (cell type enhanced, 437.8 nCPM)
- DUS2: (cell type enhanced, 51.7 nCPM)
- DUSP1: (cell type enhanced, 6470.4 nCPM)
- DYNC1LI1 (dynein cytoplasmic 1 light intermediate chain 1): (cell type enhanced, 248.0 nCPM)
- DYRK1A: (cell type enhanced, 1182.9 nCPM)
- DYSF: (cell type enriched, 2844.8 nCPM)
- E2F3: (cell type enhanced, 916.8 nCPM)
- ECE1: (cell type enriched, 1703.1 nCPM)
- ECHDC3 (enoyl-CoA hydratase domain containing 3): (cell type enhanced, 217.7 nCPM)
- EEPD1: (cell type enhanced, 332.3 nCPM)
- EFCAB8: (cell type enhanced, 18.0 nCPM)
- EFHD2: (cell type enhanced, 927.6 nCPM)
- EGR3 (early growth response 3): (cell type enhanced, 291.0 nCPM)
- EHBP1L1 (EH domain binding protein 1 like 1): (cell type enhanced, 171.9 nCPM)
- EHD1: (group enriched, 1042.5 nCPM)
- EIF4E3: (cell type enhanced, 13.2 nCPM)
- EIF4G3: (cell type enhanced, 1801.9 nCPM)
- ELF1: (cell type enhanced, 1903.9 nCPM)
- ELF2: (cell type enriched, 4633.5 nCPM)
- ELF4: (cell type enhanced, 130.8 nCPM)
- ELL: (cell type enhanced, 458.2 nCPM)
- ELL2: (cell type enhanced, 5147.6 nCPM)
- ELMO1: (cell type enhanced, 1758.6 nCPM)
- ELMO2 (engulfment and cell motility 2): (cell type enhanced, 85.4 nCPM)
- ELOVL5 (ELOVL fatty acid elongase 5): (cell type enhanced, 1048.2 nCPM)
- EMB (embigin): (cell type enhanced, 837.4 nCPM)
- EMILIN2: (cell type enhanced, 204.9 nCPM)
- EML4 (EMAP like 4): (cell type enhanced, 800.0 nCPM)
- ENSA: (cell type enhanced, 759.7 nCPM)
- ENSG00000249141: (cell type enhanced, 33.9 nCPM)
- ENSG00000249240: (cell type enhanced, 254.7 nCPM)
- ENSG00000250644: (cell type enhanced, 1.3 nCPM)
- ENSG00000254979: (cell type enhanced, 7.0 nCPM)
- ENSG00000255730: (cell type enhanced, 9.4 nCPM)
- ENSG00000258311: (cell type enhanced, 2.1 nCPM)
- ENSG00000258989: (group enriched, 67.1 nCPM)
- ENSG00000259784: (cell type enhanced, 3.2 nCPM)
- ENSG00000260861: (cell type enhanced, 13.4 nCPM)
- ENSG00000261832: (cell type enhanced, 2.9 nCPM)
- ENSG00000265118: (cell type enhanced, 4.7 nCPM)
- ENSG00000269711: (group enriched, 16.9 nCPM)
- ENSG00000273217: (cell type enhanced, 16.8 nCPM)
- ENSG00000282804: (cell type enriched, 201.1 nCPM)
- ENSG00000285082: (cell type enhanced, 115.1 nCPM)
- ENSG00000285245: (cell type enhanced, 6.6 nCPM)
- ENSG00000285446: (cell type enhanced, 16.6 nCPM)
- ENSG00000285708: (cell type enriched, 455.5 nCPM)
- ENSG00000286022: (cell type enhanced, 8.9 nCPM)
- ENSG00000288681: (cell type enriched, 119.3 nCPM)
- ENSG00000289281: (cell type enhanced, 1.5 nCPM)
- ENSG00000289690: (cell type enhanced, 30.8 nCPM)
- ENSG00000289768: (group enriched, 44.1 nCPM)
- ENSG00000290149: (cell type enhanced, 101.4 nCPM)
- ENSG00000290183: (cell type enhanced, 108.0 nCPM)
- ENTPD1 (ectonucleoside triphosphate diphosphohydrolase 1): (cell type enhanced, 978.4 nCPM)
- EP300: (cell type enhanced, 860.7 nCPM)
- EPB41: (cell type enhanced, 878.8 nCPM)
- EPG5: (cell type enhanced, 288.0 nCPM)
- EPS15: (cell type enhanced, 753.8 nCPM)
- EPS15L1: (cell type enhanced, 324.1 nCPM)
- ERBIN: (cell type enhanced, 1130.9 nCPM)
- ERGIC1: (cell type enhanced, 1218.5 nCPM)
- ERI1: (cell type enhanced, 30.7 nCPM)
- ERLIN1: (cell type enhanced, 150.9 nCPM)
- ERN1: (cell type enhanced, 710.5 nCPM)
- ESCO1 (establishment of sister chromatid cohesion N-acetyltransferase 1): (cell type enhanced, 225.9 nCPM)
- ETF1: (cell type enhanced, 1218.1 nCPM)
- ETS2: (cell type enhanced, 1862.9 nCPM)
- ETV6: (cell type enhanced, 1149.1 nCPM)
- EVI2A: (cell type enhanced, 68.7 nCPM)
- EVI2B: (cell type enhanced, 1773.9 nCPM)
- EXOC6: (cell type enhanced, 876.3 nCPM)
- EXOC8: (cell type enhanced, 31.0 nCPM)
- EXT1: (cell type enhanced, 2109.8 nCPM)
- EXTL3: (cell type enhanced, 225.4 nCPM)
- F5: (cell type enhanced, 312.3 nCPM)
- FAM107B: (cell type enhanced, 2431.2 nCPM)
- FAM13B: (cell type enhanced, 480.6 nCPM)
- FAM151B: (cell type enhanced, 88.9 nCPM)
- FAM174B: (cell type enhanced, 219.3 nCPM)
- FAM194C: (cell type enhanced, 30.1 nCPM)
- FAM217B: (cell type enhanced, 108.0 nCPM)
- FAM53C: (group enriched, 425.6 nCPM)
- FAM8A1: (cell type enhanced, 240.2 nCPM)
- FAM91A1: (cell type enhanced, 257.3 nCPM)
- FAR1: (cell type enhanced, 682.9 nCPM)
- FAR2: (cell type enhanced, 523.8 nCPM)
- FAS: (cell type enhanced, 161.2 nCPM)
- FBRS: (cell type enhanced, 172.1 nCPM)
- FBXL13: (cell type enhanced, 625.4 nCPM)
- FBXL20: (cell type enhanced, 518.6 nCPM)
- FBXL5: (group enriched, 1809.9 nCPM)
- FBXO11: (cell type enhanced, 971.5 nCPM)
- FBXO33 (F-box protein 33): (cell type enhanced, 493.1 nCPM)
- FBXO34: (cell type enhanced, 720.9 nCPM)
- FBXO38: (cell type enhanced, 357.8 nCPM)
- FBXW2: (cell type enhanced, 229.2 nCPM)
- FBXW7: (cell type enhanced, 1270.6 nCPM)
- FCAR: (cell type enhanced, 20.0 nCPM)
- FCER1G: (cell type enhanced, 3045.3 nCPM)
- FCGR1A: (cell type enhanced, 80.6 nCPM)
- FCGR2A (Fc gamma receptor IIa): (cell type enriched, 452.3 nCPM)
- FCGR2B: (cell type enhanced, 19.1 nCPM)
- FCGR3B: (cell type enriched, 41.4 nCPM)
- FCHO1: (cell type enhanced, 55.6 nCPM)
- FCHSD2: (cell type enhanced, 884.3 nCPM)
- FCN1: (cell type enhanced, 345.7 nCPM)
- FEM1C: (cell type enhanced, 149.3 nCPM)
- FES: (cell type enhanced, 127.9 nCPM)
- FFAR2: (cell type enriched, 314.1 nCPM)
- FFAR3: (cell type enhanced, 2.5 nCPM)
- FGD3: (cell type enhanced, 683.2 nCPM)
- FGD4: (cell type enhanced, 4466.3 nCPM)
- FGL2: (cell type enhanced, 116.8 nCPM)
- FGR: (cell type enhanced, 909.6 nCPM)
- FHIP1B: (cell type enhanced, 138.0 nCPM)
- FHIP2A: (cell type enhanced, 160.7 nCPM)
- FKBP15: (cell type enhanced, 178.0 nCPM)
- FKBP5 (FKBP prolyl isomerase 5): (cell type enhanced, 5747.7 nCPM)
- FLI1: (cell type enhanced, 839.9 nCPM)
- FLOT1: (cell type enhanced, 132.3 nCPM)
- FLOT2: (cell type enhanced, 1028.1 nCPM)
- FLT1: (cell type enhanced, 284.2 nCPM)
- FLT3: (cell type enhanced, 137.9 nCPM)
- FMNL1: (cell type enriched, 834.5 nCPM)
- FNBP1: (cell type enhanced, 910.3 nCPM)
- FNDC3A: (cell type enhanced, 1312.6 nCPM)
- FNDC3B (fibronectin type III domain containing 3B): (cell type enhanced, 6467.4 nCPM)
- FOLR3: (cell type enhanced, 185.8 nCPM)
- FOS: (cell type enhanced, 6881.5 nCPM)
- FOSL2: (cell type enhanced, 697.0 nCPM)
- FOXN2: (cell type enhanced, 471.7 nCPM)
- FOXO3: (cell type enhanced, 3966.7 nCPM)
- FPR1: (cell type enriched, 3550.8 nCPM)
- FPR2: (cell type enriched, 786.9 nCPM)
- FRAT1 (FRAT regulator of Wnt signaling pathway 1): (cell type enhanced, 91.4 nCPM)
- FRAT2: (cell type enhanced, 285.7 nCPM)
- FRY: (cell type enhanced, 1013.6 nCPM)
- FSTL4: (cell type enhanced, 156.4 nCPM)
- FTH1: (cell type enhanced, 24197.5 nCPM)
- FURIN: (cell type enhanced, 132.5 nCPM)
- FUT7: (group enriched, 67.6 nCPM)
- FYB1: (cell type enhanced, 2831.2 nCPM)
- G0S2 (G0/G1 switch 2): (cell type enhanced, 8172.8 nCPM)
- G6PD: (cell type enhanced, 141.1 nCPM)
- GAB2: (cell type enhanced, 3649.1 nCPM)
- GAB3: (cell type enhanced, 110.6 nCPM)
- GABPB1: (cell type enhanced, 276.2 nCPM)
- GALC: (cell type enhanced, 221.4 nCPM)
- GALNT14: (cell type enhanced, 248.7 nCPM)
- GALNT7: (cell type enhanced, 409.6 nCPM)
- GAPT: (cell type enhanced, 158.7 nCPM)
- GAS7: (cell type enhanced, 740.1 nCPM)
- GATAD2A: (cell type enhanced, 615.8 nCPM)
- GATAD2B: (cell type enhanced, 338.4 nCPM)
- GBE1: (cell type enhanced, 638.0 nCPM)
- GBP2: (cell type enhanced, 831.5 nCPM)
- GBP5: (cell type enhanced, 42.4 nCPM)
- GCA: (group enriched, 3493.5 nCPM)
- GCH1: (cell type enhanced, 700.2 nCPM)
- GCNT7: (cell type enhanced, 28.9 nCPM)
- GIMAP2: (cell type enhanced, 31.9 nCPM)
- GIMAP4: (cell type enhanced, 113.2 nCPM)
- GINS4: (cell type enhanced, 35.9 nCPM)
- GIT2: (cell type enhanced, 619.8 nCPM)
- GK: (cell type enriched, 3826.9 nCPM)
- GLA: (cell type enhanced, 206.9 nCPM)
- GLIPR1 (GLI pathogenesis related 1): (cell type enhanced, 336.2 nCPM)
- GLIPR2: (cell type enhanced, 576.4 nCPM)
- GLT1D1: (group enriched, 2708.0 nCPM)
- GM2A: (cell type enhanced, 86.4 nCPM)
- GMEB2: (cell type enhanced, 66.9 nCPM)
- GMFG: (cell type enhanced, 1712.0 nCPM)
- GMIP: (cell type enhanced, 221.9 nCPM)
- GNA13: (cell type enhanced, 778.3 nCPM)
- GNAI2: (cell type enhanced, 1060.3 nCPM)
- GNAI3 (G protein subunit alpha i3): (cell type enhanced, 1086.0 nCPM)
- GNAQ: (cell type enhanced, 3046.1 nCPM)
